Organism: Homo sapiens
Source: miEAA, miRBase Seed family mature

microRNAs (1):
hsa-miR-921

microRNA set: UAGUGAG
